Organism: Homo sapiens
Source: Rat Genome Database disease ontology annotations
Evidence codes: IAGP association of genotype and phenotype

Genes annotated directly (1):
- DLG5 (discs large MAGUK scaffold protein 5): IAGP from ClinVar; IAGP from OMIM

Disease: YUKSEL-VOGEL-BAUER SYNDROME
This disease is a multisystemic disorder characterized by variable congenital defects involving the brain, kidney, heart, and/or skeletal system.
Identifier: DOID:9008448
Synonyms: DLG5-RELATED DISORDER; YUVOB
Parent terms: is a syndrome; is a Multiple Abnormalities
